Organism: Candidozyma auris
Source: Gene Ontology annotations
Aspect: molecular function
Evidence codes: IEA electronic annotation

Genes annotated directly (1):
- B9J08_004045: enables, IEA

GO term: indole-3-glycerol-phosphate lyase activity
Catalysis of the reaction: (1S,2R)-1-C-(indol-3-yl)glycerol 3-phosphate = indole + D-glyceraldehyde 3-phosphate.
Identifier: GO:0033984
Parent terms: is a aldehyde-lyase activity
